# decreased cochlear nerve compound action potential

Organism: Mus musculus (genes given as human orthologs)
Source: Harmonizome dataset MPO Gene-Phenotype Associations
Set type: phenotype
Association: gene-phenotype associations from phenotyping studies of knockout mice
Measurement: association by various assays depending on phenotype

reduction of the combined potentials resulting from activation of the auditory division of the eighth cranial nerve (Mammalian Phenotype Ontology, MP_0004417)

Genes (13):
BSN CHD7 EMX2 EPS8L2 GRXCR1 MIR96 NFKB1 OTOS SLC26A5 SOX2 TECTA TECTB TFAP2A

Link: http://www.informatics.jax.org/searches/Phat.cgi?id=MP:0004417
